Organism: Homo sapiens
Source: DSigDB
Evidence: ChEMBL activity

Targets (2):
- GAA (alpha glucosidase): Potency 10000.0 nM; Potency 82.3 nM
- GBA1 (glucosylceramidase beta 1): Potency 5011.9 nM; Potency 1422.0 nM

Compound: Migalastat
